# Cardiac cell, Embryonic heart

Organism: Homo sapiens
Source: CellMarker 2.0
Tissue: Embryonic heart
Condition: normal

Marker genes (1):
- TNNT2 (troponin T2, cardiac type): experiment (PMID 31722692)

Papers: Single-cell reconstruction of differentiation trajectory reveals a critical role of ETS7 in human cardiac lineage commitment. BMC biology 2019 (PMID 31722692)
